# Chronic Hepatitis B

Organism: Homo sapiens
Source: miEAA, HMDD precursor

microRNAs (22):
- hsa-mir-151a
- hsa-mir-574
- hsa-mir-21
- hsa-mir-106a
- hsa-mir-6873
- hsa-mir-146a
- hsa-mir-182
- hsa-mir-224
- hsa-mir-192
- hsa-mir-30b
- hsa-mir-10a
- hsa-mir-125a
- hsa-mir-885
- hsa-mir-511
- hsa-mir-196a-2
- hsa-mir-181a-2
- hsa-mir-155
- hsa-mir-122
- hsa-mir-15a
- hsa-mir-98
- hsa-mir-210
- hsa-mir-200c
